sulfathiazole transmembrane transport
Escherichia coli K-12, Gene Ontology annotations

The directed movement of sulfathiazole across a membrane.

Identifier: GO:1902599
Parent terms: is a azole transmembrane transport; is a sulfur compound transport
Aspect: biological process
Evidence codes: EXP inferred from experiment; IMP mutant phenotype

Genes annotated directly (2):
- mdtN (putative multidrug efflux pump membrane fusion protein): acts upstream of or within, IMP PMID:19429622
- mdtO (putative multidrug efflux pump subunit MdtO): acts upstream of or within, EXP PMID:19429622
